# regulation of G1/S transition of mitotic cell cycle (GO:2000045)

Organism: Caenorhabditis elegans
Source: WormEnrichr library Coexpression Predicted GO Biological Process 2018
Set type: genes predicted for the term from their co-expression with genes already linked to it

Genes (102):
- madf-2 (MADF domain-containing protein)
- chaf-1 (Chromatin assembly factor 1 subunit A dimerization domain-containing protein)
- lnp-1 (Endoplasmic reticulum junction formation protein lunapark;Endoplasmic reticulum junction formation protein lunapark-1)
- lin-40 (DIOX_N domain-containing protein;ELM2 domain-containing protein)
- sam-4 (BLOC-1-related complex subunit 5)
- sys-1 (Beta-catenin homolog sys-1)
- mom-5 (Protein mom-5)
- pbrm-1 (Bromo domain-containing protein;HMG box domain-containing protein)
- lsy-2 (Zinc finger protein lsy-2)
- cfim-1 (Cleavage and polyadenylation specificity factor subunit 5)
- kin-10 (Casein kinase II subunit beta)
- zen-4 (Kinesin-like protein)
- lsm-1 (U6 snRNA-associated Sm-like protein LSm1)
- C56E6.2 (Ras-related protein Rab-21)
- mig-14 (Protein wntless homolog)
- ubc-3 (UBC core domain-containing protein;UBIQUITIN_CONJUGAT_2 domain-containing protein)
- rnp-4 (RNA-binding protein rnp-4)
- brc-1 (Breast cancer type 1 susceptibility protein homolog;RING-type E3 ubiquitin transferase BRCA1)
- kbp-2 (Mediator of RNA polymerase II transcription subunit 21)
- sel-12 (Presenilin sel-12)
- let-418 (Protein let-418)
- rsp-2 (putative splicing factor, arginine/serine-rich 2)
- his-72 (Histone H3.3 type 2)
- F54E7.9 (N-terminal methionine N(alpha)-acetyltransferase NatE)
- rfc-3 (Replication factor C subunit 3)
- ssup-72 (RNA polymerase II subunit A C-terminal domain phosphatase ssup-72)
- hpl-1 (Chromobox protein homolog hpl-1)
- cdt-1 (CDT1 Geminin-binding domain-containing protein)
- memb-1 (Golgi SNAP receptor complex member 2 homolog memb-1)
- rnp-2 (RRM domain-containing protein)
- thk-1 (Thymidine kinase)
- dpff-1 (Zinc finger protein dpff-1)
- hst-6 (Heparan-sulfate 6-O-sulfotransferase)
- snrp-3 (U1 small nuclear ribonucleoprotein C)
- sms-2 (Phosphatidylcholine:ceramide cholinephosphotransferase 2)
- gfl-1 (YEATS domain-containing protein)
- lin-54 (CRC domain-containing protein;Protein lin-54)
- arf-1 (ADP-ribosylation factor 1-like 2)
- elof-1 (Transcription elongation factor 1 homolog)
- cks-1 (Cyclin-dependent kinases regulatory subunit)
- nfyb-1 (Nuclear transcription factor Y subunit nfyb-1)
- sld-5 (DNA replication complex GINS protein SLD5;DNA replication complex GINS protein SLD5 C-terminal domain-containing protein)
- pen-2 (Gamma-secretase subunit pen-2)
- hcp-6 (Condensin-2 complex subunit hcp-6)
- rsp-6 (putative splicing factor, arginine/serine-rich 6)
- mis-12 (uncharacterized protein)
- rpb-7 (DNA-directed RNA polymerase II subunit RPB7)
- bra-1 (MYND-type domain-containing protein)
- snu-13 (Small nuclear ribonucleoprotein associated homolog 13)
- pig-1 (Maternal embryonic leucine zipper kinase)
- dscc-1 (Sister chromatid cohesion protein DCC1)
- set-1 (Histone-lysine N-methyltransferase set-1;SET domain-containing protein)
- pap-1 (Poly(A) polymerase)
- swan-1 (WD_REPEATS_REGION domain-containing protein)
- snfc-5 (SWI/SNF Subunit INI1 DNA binding domain-containing protein)
- unc-59 (Septin)
- hmg-1.2 (High mobility group protein 1.2)
- bir-1 (Chromosomal passenger complex protein bir-1)
- mdt-18 (Mediator of RNA polymerase II transcription subunit 18)
- lsm-3 (U6 snRNA-associated Sm-like protein LSm3)
- snr-3 (Sm domain-containing protein;putative small nuclear ribonucleoprotein Sm D1)
- lin-37 (uncharacterized protein)
- cpsf-4 (Cleavage and polyadenylation specificity factor subunit 4)
- unc-61 (Septin;Septin-type G domain-containing protein)
- apc-11 (Anaphase-promoting complex subunit 11)
- sex-1 (Steroid hormone receptor family member cnr14)
- ash-2 (B30.2/SPRY domain-containing protein;Set1/Ash2 histone methyltransferase complex subunit ash-2)
- mdt-10 (Mediator of RNA polymerase II transcription subunit 10)
- lin-53 (putative histone-binding protein lin-53)
- snr-1 (Small nuclear ribonucleoprotein Sm D3)
- hel-1 (Spliceosome RNA helicase DDX39B homolog)
- hmg-1.1 (HMG box domain-containing protein)
- bud-31 (Protein BUD31 homolog)
- tsp-21 (Tetraspanin-21)
- cyb-1 (G2/mitotic-specific cyclin-B1)
- ced-4 (Cell death protein 4)
- ceh-38 (Homeobox protein ceh-38;One cut domain family member)
- mrg-1 (Mortality factor related protein 1)
- mdf-2 (HORMA domain-containing protein;Mitotic spindle assembly checkpoint protein MAD2A)
- rsp-4 (putative splicing factor, arginine/serine-rich 4)
- let-607 (CREB-H transcription factor homolog let-607)
- knl-3 (Kinetochore NuLl)
- wrm-1 (Armadillo repeat-containing protein wrm-1)
- W09G3.8 (Immediate early response 3-interacting protein 1)
- cdc-14 (Tyrosine-protein phosphatase cdc-14)
- Y54E10A.10 (Ribosome production factor 2 homolog)
- gna-1 (Glucosamine 6-phosphate N-acetyltransferase)
- pola-1 (DNA polymerase)
- mag-1 (Protein mago nashi homolog)
- rnp-3 (RRM domain-containing protein)
- ekl-4 (DNA methyltransferase 1-associated protein 1)
- cdl-1 (Histone RNA hairpin-binding protein)
- dhhc-1 (Palmitoyltransferase)
- F22B5.10 (Calcium load-activated calcium channel homolog)
- top-1 (DNA topoisomerase 1)
- dpy-30 (Dosage compensation protein dpy-30)
- Y48A6B.3 (Putative H/ACA ribonucleoprotein complex subunit 2-like protein)
- sorf-1 (Suppressor of organelle fusion 1)
- tiar-1 (Cytotoxic granule-associated RNA binding protein tiar-1;RRM domain-containing protein)
- hlh-2 (Helix-loop-helix protein hlh-2)
- atg-5 (Autophagy-related protein 5)
- npp-18 (Nucleoporin SEH1)
